Set: proteasome-activating ATPase activity (GO:0036402)
Species: Caenorhabditis elegans
Database: WormEnrichr library Coexpression Predicted GO Molecular Function 2018
Set type: genes predicted for the term from their co-expression with genes already linked to it

Genes (128):
- rad-51 (DNA repair protein RAD51 homolog)
- C56A3.8 (Phosphatidylinositol 4-kinase type 2)
- rpn-10 (26S proteasome non-ATPase regulatory subunit 4)
- pbs-3 (Proteasome subunit beta type-3)
- hpr-17 (uncharacterized protein)
- app-1 (Xaa-Pro aminopeptidase app-1)
- dhhc-6 (Palmitoyltransferase)
- gld-3 (Defective in germ line development protein 3)
- rpt-4 (putative 26S proteasome regulatory subunit 10B)
- zyg-12 (Zygote defective protein 12)
- cpb-1 (Cytoplasmic polyadenylation element-binding protein 1)
- zipt-11 (Zinc transporter ZIP11)
- pam-1 (Puromycin-sensitive aminopeptidase)
- edc-3 (DFDF domain-containing protein)
- pcn-1 (Proliferating cell nuclear antigen)
- marc-3 (E3 ubiquitin-protein ligase marc-3)
- cpna-3 (VWFA domain-containing protein)
- his-74 (Histone H3.3-like type 2)
- puf-6 (Pumilio domain-containing protein 6)
- rpt-2 (putative 26S proteasome regulatory subunit 4)
- pas-5 (Proteasome subunit alpha type-5)
- air-1 (Aurora kinase)
- vpr-1 (Major sperm protein)
- vps-26 (Vacuolar protein sorting-associated protein 26)
- pbs-4 (Proteasome subunit beta type-2)
- snpc-1.2 (SNAPc (Small Nuclear RNA Activating Complex) homolog)
- C01G5.5 (NADP-dependent oxidoreductase domain-containing protein)
- dut-1 (dUTP diphosphatase)
- gna-2 (glucosamine-phosphate N-acetyltransferase)
- wee-1.3 (Membrane-associated tyrosine- and threonine-specific cdc2-inhibitory kinase wee-1.3)
- aos-1 (SUMO-activating enzyme subunit aos-1)
- F56F11.4 (AAA+ ATPase domain-containing protein)
- zipt-1 (Zrt (ZRT), Irt- (IRT-) like Protein Transporter)
- cdc-48.1 (Transitional endoplasmic reticulum ATPase homolog 1)
- bath-41 (BTB and MATH domain-containing protein 41)
- pbs-1 (Proteasome subunit beta)
- wago-1 (Argonaute protein wago-1)
- acl-3 (Tafazzin family protein)
- inx-22 (Innexin)
- cyb-2.1 (G2/mitotic-specific cyclin-B)
- dhfr-1 (Putative dihydrofolate reductase)
- rars-2 (putative arginine--tRNA ligase, mitochondrial)
- ima-1 (Importin subunit alpha-1)
- ubc-9 (SUMO-conjugating enzyme UBC9)
- mop-25.3 (MO25-like protein 3)
- mex-5 (Zinc finger protein mex-5)
- cdc-25.1 (M-phase inducer phosphatase cdc-25.1)
- sqv-7 (UDP-sugar transporter sqv-7)
- fsn-1 (F-box/SPRY domain-containing protein 1)
- zipt-7.1 (Zinc transporter zipt-7.1)
- dvc-1 (DNA-dependent metalloprotease dvc-1)
- tbp-1 (TATA-box-binding protein)
- puf-7 (Pumilio domain-containing protein 7)
- hop-1 (Presenilin hop-1)
- ufd-3 (PUL domain-containing protein;Ubiquitin fusion degradation protein 3 homolog)
- rpt-3 (putative 26S proteasome regulatory subunit 6B)
- ran-4 (putative nuclear transport factor 2)
- gla-3 (C3H1-type domain-containing protein)
- tdpt-1 (5'-tyrosyl-DNA phosphodiesterase)
- act-2 (Actin-2)
- exo-3 (DNA-(apurinic or apyrimidinic site) endonuclease;exodeoxyribonuclease III)
- fem-2 (Protein phosphatase fem-2)
- tbg-1 (Tubulin gamma chain)
- rpt-5 (26S protease regulatory subunit 6A)
- pas-7 (Proteasome subunit alpha type-3)
- mex-1 (C3H1-type domain-containing protein)
- pgap-1 (GPI inositol-deacylase)
- pbs-6 (Proteasome subunit beta type-1)
- samp-1 (Transmembrane protein 201 homolog)
- prel-1 (PRELI/MSF1 domain-containing protein)
- mct-5 (Major facilitator superfamily (MFS) profile domain-containing protein)
- gtf-2E1 (HTH TFE/IIEalpha-type domain-containing protein)
- zyg-11 (Early embryogenesis protein zyg-11)
- ima-2 (Importin subunit alpha-2)
- asb-1 (ATP synthase F(0) complex subunit B1, mitochondrial)
- rcor-1 (REST corepressor rcor-1)
- drp-1 (Dynamin-1-like protein drp-1)
- pas-1 (Proteasome subunit alpha type-6)
- spn-4 (RRM domain-containing protein)
- mei-1 (Meiotic spindle formation protein mei-1)
- rpn-2 (26S proteasome non-ATPase regulatory subunit 1)
- rpn-13 (Proteasomal ubiquitin receptor ADRM1 homolog)
- rpt-1 (26S proteasome regulatory subunit 7)
- eif-2A (Eukaryotic translation initiation factor 2A)
- him-3 (HORMA domain-containing protein)
- pas-4 (Proteasome subunit alpha type-7)
- cas-2 (C-CAP/cofactor C-like domain-containing protein)
- rpn-11 (26S proteasome non-ATPase regulatory subunit 14)
- cdc-7 (non-specific serine/threonine protein kinase)
- pos-1 (RNA-binding protein pos-1)
- inx-14 (Innexin-14)
- cdc-48.2 (Transitional endoplasmic reticulum ATPase homolog 2)
- F40F8.11 (NADAR domain-containing protein)
- pas-6 (Proteasome subunit alpha type-1)
- tbc-2 (PH domain-containing protein)
- tsp-12 (Tetraspanin-12)
- pbs-7 (Proteasome subunit beta)
- oma-2 (CCCH-type zinc finger protein oma-2)
- plk-1 (Serine/threonine-protein kinase plk-1)
- cpb-3 (Cytoplasmic polyadenylation element-binding protein 3)
- mre-11 (Double-strand break repair protein mre-11)
- pie-1 (Pharynx and intestine in excess protein 1)
- mex-6 (Zinc finger protein mex-6)
- dscc-1 (Sister chromatid cohesion protein DCC1)
- metl-1 (tRNA (guanine-N(7)-)-methyltransferase)
- tbb-1 (Tubulin beta chain)
- F52B5.2 (Protein kinase domain-containing protein)
- rpn-1 (26S proteasome non-ATPase regulatory subunit 2)
- mom-2 (Protein mom-2)
- pold-1 (DNA polymerase delta catalytic subunit)
- npp-19 (Nucleoporin NUP35)
- uba-1 (E1 ubiquitin-activating enzyme)
- wdr-4 (tRNA (guanine-N(7)-)-methyltransferase non-catalytic subunit)
- rad-23 (UV excision repair protein RAD23)
- bath-42 (BTB and MATH domain-containing protein 42)
- ooc-3 (Chloride channel CLIC-like protein 1)
- sucl-2 (Succinate--CoA ligase)
- cyb-2.2 (Cyclin N-terminal domain-containing protein)
- pas-2 (Proteasome subunit alpha type-2)
- cdk-1 (Cyclin-dependent kinase 1)
- daf-18 (Phosphatidylinositol 3,4,5-trisphosphate 3-phosphatase and dual-specificity protein phosphatase daf-18)
- atx-3 (Ataxin-3 homolog)
- rga-3 (Rho-GAP domain-containing protein)
- ari-1.4 (Ariadne domain-containing protein;RBR-type E3 ubiquitin transferase)
- pbs-2 (Proteasome subunit beta)
- pfn-1 (Profilin-1)
- pbs-5 (Proteasome subunit pbs-5)
- ran-1 (GTP-binding nuclear protein ran-1)
